stereotypic behavior
Homo sapiens, Harmonizome dataset HPO Gene-Disease Associations

A repetitive behaviour that does not serve an observable goal. In general the movements are not aimed at the environment, but at the person itself. Stereotypical behaviour is seen especially in children with sensory, intellectual and/or cognitive handicaps. (Human Phenotype Ontology, HP_0000733)

Link: http://compbio.charite.de/hpoweb/showterm?id=HP:0000733
Set type: phenotype
Association: gene-phenotype associations by mapping disease genes to disease phenotypes
Measurement: association by data aggregation

Genes (42):
MGAT2, SKI, TBX1, EHMT1, GABRD, TARDBP, CTNS, PRODH, FOXP1, ADNP, FOXG1, HDAC4, NDP, RAB39B, BCR, KPTN, CHMP2B, GRN, CDKL5, TTI2, MECP2, GUCY2D, CREBBP, RPE65, CRKL,
MAPK1, BRAF, NTNG1, SHANK3, MBD5, OCRL, PRDM16, PSEN1, NLGN4X, MEF2C, KCNAB2, SLC6A8, NPC2, RAI1, PRRT2, FLII, MAPT
